Organism: Homo sapiens
Source: Alliance of Genome Resources disease annotations
Evidence codes: IAGP association of genotype and phenotype

Associated genes (1):
- DHDDS (dehydrodolichyl diphosphate synthase subunit): implicated, IAGP

Disease: developmental delay and seizures with or without movement abnormalities
A syndromic intellectual disability characterized by global developmental delay, variable intellectual disability, and early-onset seizures with a myoclonic component that has material basis in heterozygous mutation in the DHDDS gene on chromosome 1p36.
Identifier: DOID:0080473
Synonyms: DEDSM
Parent terms: is a autosomal dominant disease; is a syndromic intellectual disability; is a epilepsy
